Organism: Homo sapiens
Source: ChEA3, ARCHS4 co-expression library
Content: the 300 genes whose expression follows the factor's most closely across public RNA-seq samples

Co-expressed genes (300):
IFNA11P, AKNA, GRK2, FMNL1, ARHGEF1, ARHGAP30, STK10, GMIP, NBEAL2, MYO1F, PLCB2, ADGRE5, SH3BP1, ARHGAP45, WAS, ITGAL, WIPF1, PBX2, ARAP1, ITGB2, TMC8, PIK3CD, TYK2, XPO6, ARRB2,
MCL1, DOCK2, CORO1A, RNF44, IL17RA, ELF4, MYO9B, GNAI2, CCDC88C, PPP1R18, ARHGAP4, VASP, ZDHHC18, PSD4, SUN2, MOB3A, ADCY7, EFHD2, MSN, ADAM8, CCDC88B, STAT6, CSK, DOCK8, LCP1,
PXN, EVI2B, ATG16L2, PARVG, FGD3, KDM2A, CYTH4, IKZF1, GPSM3, SMAP2, SEMA4D, KLF13, SPI1, SF1, ADGRE3, NFAM1, RASAL3, SLC6A6, RASGRP2, MAP3K3, FAM78A, GRK6, ETS1, BCL9L, NIBAN1,
TXNIP, RASSF2, TGFB1, NADK, CBL, ZBTB7B, FGR, RPS6KA1, NCF2, CSNK1G2, KLF2, PPP6R1, LCP2, HCLS1, FBRS, LRCH4, SSH2, SIPA1, TCIRG1, RAC2, JADE2, PTPRC, SP1, MNDA, SIRPB1,
CNN2, PACS1, ZYX, CARD11, EHBP1L1, LSP1, SBNO2, PTPRJ, DCAF15, ICAM3, ABTB1, TNFRSF10C, CFP, KMT2D, PRR12, CXCR2, KCNAB2, CPSF7, CYTH1, ARHGAP27, RIN3, RASGRP4, PREX1, PPP1R9B, MYO1G,
MARK2, CHST11, IQGAP1, DENND3, DOK3, TMC6, MLLT6, TLN1, RNF166, RGS14, DENND1C, PTPN6, SRRM2, ARHGEF18, DENND4B, LENG8, EMB, ABCA7, P2RY13, NCF4, TCF7, DEF6, ZAP70, SLC12A9, UNC13D,
HLA-A, HLA-B, HRH2, CEACAM3, FRAT2, LASP1, NLRC5, WBP1LP6, SIRPB2, LILRB3, RARA, HCK, FYB1, TLR8, CXCR1, PTK2B, TRANK1, INPP5D, SMCR8, PSTPIP1, STAT5B, HNRNPUL1, RASSF3, TAP2, RAB44,
IGF2R, SEPTIN9, FRAT1, JAML, RXRA, PNPLA6, BTN3A1, EP300, ITGAX, TRIM25, MEF2D, FAM157A, DNM2, RAPGEF1, CTSS, GLT1D1, MMP25, LRP10, CSF3R, MYH9, LIMD2, ITGAM, MBOAT7, CRTC2, R3HDM4,
PKN1, IL6R, MXD1, VNN2, NCF1B, NUP210, DPEP2, PITPNM1, ARHGEF2, FPR2, EVL, SETD1B, SAP25, LRRC25, ADAR, SLC12A6, COTL1, CARMIL2, LFNG, DLGAP2, ATP5MC1P1, MAN2B1, ADGRG3, RASA3, CREBBP,
ACTR2, GVINP1, SORL1, MPEG1, SHKBP1, FCGR3B, SH3BP2, TBC1D10C, AP5B1, NCKAP1L, CHD3, DGKZ, RAB43, APBB1IP, LILRA1, NLRP1, PRKCD, KMT2B, TLE3, CR1, ZNF865, RASSF5, ACIN1, ANKRD13D, LILRA2,
HCG27, ACAP1, NLRC3, FPR1, ATP2A3, ARID1A, EML3, ALOX5, NCF1, SASH3, C5AR1, RIPOR2, ARHGAP25, TNFRSF1B, SLC45A4, CIC, CDC42SE1, NCF1C, MYADM, MBD6, HLA-C, MED25, TMEM154, ADGRE2, PROK2,
CPPED1, DOCK11, PPM1M, SIGLEC5, NIN, ATXN7L3, P2RY8, SMCHD1, ADA2, S1PR4, FCN1, DOCK10, PTAFR, NRROS, PRRC2A, IL10RA, CCR3, WDTC1, PABPC1, ISY1-RAB43, PAK2, INPP4A, SF3A1, TKT, UBALD2

Transcription factor: TRERF1 (transcriptional regulating factor 1)
